microRNA set: Fnbp1
Species: Mus musculus
Database: miEAA, miRTarBase mature

microRNAs (8):
- mmu-miR-149-5p
- mmu-miR-15a-5p
- mmu-miR-301b-3p
- mmu-miR-3082-5p
- mmu-miR-425-5p
- mmu-miR-466m-3p
- mmu-miR-466o-3p
- mmu-miR-758-3p
